dauer constitutive WBPhenotype:0000012
Caenorhabditis elegans, WormEnrichr library RNAi Phenotypes WormBase 2018

Set type: genes associated with a phenotype

Genes (120):
- aak-2 (5'-AMP-activated protein kinase catalytic subunit alpha-2)
- abu-1 (Activated in Blocked Unfolded protein response)
- abu-14 (Activated in Blocked Unfolded protein response)
- abu-15 (Activated in Blocked Unfolded protein response)
- abu-2 (Activated in Blocked Unfolded protein response)
- abu-4 (Activated in Blocked Unfolded protein response)
- abu-6 (Activated in Blocked Unfolded protein response)
- abu-7 (Activated in Blocked Unfolded protein response)
- abu-8 (Activated in Blocked Unfolded protein response)
- akt-1 (Serine/threonine-protein kinase akt-1)
- akt-2 (Serine/threonine-protein kinase akt-2)
- ant-1.1 (ADP/ATP translocase)
- ant-1.3 (ADP/ATP translocase)
- ant-1.4 (ADP/ATP translocase)
- appg-1 (Activated in Blocked Unfolded protein response;Cysteine rich repeat-containing domain protein)
- aqp-2 (Aquaporin-9)
- arf-1 (ADP-ribosylation factor 1-like 2)
- atp-2 (ATP synthase subunit beta, mitochondrial)
- brp-1 (uncharacterized protein)
- C08A9.3 (SID1 transmembrane family member 1)
- C10C5.4 (N-acyl-aliphatic-L-amino acid amidohydrolase)
- C10C5.5 (N-acyl-aliphatic-L-amino acid amidohydrolase)
- C39D10.7 (Chitin-binding type-2 domain-containing protein)
- C47E8.11 (uncharacterized protein)
- ccb-1 (Guanylate kinase/L-type calcium channel beta subunit domain-containing protein)
- clc-1 (Claudin)
- col-119 (Nematode cuticle collagen N-terminal domain-containing protein)
- col-121 (Nematode cuticle collagen N-terminal domain-containing protein)
- col-19 (Cuticle collagen 19)
- cpr-1 (Gut-specific cysteine proteinase)
- cpt-5 (Choline/carnitine acyltransferase domain-containing protein)
- cri-3 (Conserved regulator of innate immunity protein 3)
- ctsa-1.2 (Serine carboxypeptidase ctsa-1.2)
- cut-6 (Cuticlin-6)
- cyp-35A2 (CYtochrome P450 family)
- cyp-35A3 (CYtochrome P450 family)
- cyp-35A4 (CYtochrome P450 family)
- daf-15 (Raptor N-terminal CASPase-like domain-containing protein)
- daf-16 (Forkhead box protein O)
- daf-18 (Phosphatidylinositol 3,4,5-trisphosphate 3-phosphatase and dual-specificity protein phosphatase daf-18)
- daf-2 (Insulin-like receptor subunit beta;Protein kinase domain-containing protein;receptor protein-tyrosine kinase)
- daf-5 (Ski protein homolog)
- dao-5 (Nucleolar protein dao-5)
- dct-14 (DAF-16/FOXO Controlled, germline Tumor affecting)
- dct-17 (CUB-like domain-containing protein)
- dct-5 (Protein dct-5)
- E02C12.8 (DUF3987 domain-containing protein;Integrase)
- ech-2 (Enoyl-CoA hydratase domain-containing protein 3, mitochondrial)
- edc-3 (DFDF domain-containing protein)
- eef-2 (Elongation factor 2)
- F30H5.3 (BPTI/Kunitz inhibitor domain-containing protein)
- F35E12.10 (CUB-like domain-containing protein)
- F35E12.9 (CUB-like domain-containing protein;CUB_2 domain-containing protein)
- F44D12.8 (PHD-type domain-containing protein)
- F45D3.3 (uncharacterized protein)
- F45D3.4 (uncharacterized protein)
- F47B8.3 (Glutaredoxin domain-containing protein)
- F47B8.4 (Glutaredoxin domain-containing protein)
- F52E1.5 (Chondroitin proteoglycan 3)
- F59B1.2 (uncharacterized protein)
- fat-1 (Omega-3 fatty acid desaturase fat-1)
- fath-1 (Fatty acid 2-hydroxylase)
- fem-2 (Protein phosphatase fem-2)
- hpo-15 (Amine oxidase domain-containing protein)
- hsf-1 (Heat shock transcription factor hsf-1)
- hsp-90 (Heat shock protein 90)
- kel-8 (BACK domain-containing protein;BTB domain-containing protein;Kelch-like protein 8)
- lap-1 (Leucine aminopeptidase 1)
- lbp-6 (Fatty acid-binding protein homolog 6)
- lys-1 (Lysozyme-like protein 1)
- lys-2 (Lysozyme-like protein 2)
- lys-7 (Lysozyme-like protein 7)
- lys-8 (LYSozyme)
- metl-13 (Methyltransferase domain-containing protein)
- mig-6 (Papilin)
- mrps-35 (Small ribosomal subunit protein mS35 mitochondrial conserved domain-containing protein)
- pdk-1 (3-phosphoinositide-dependent protein kinase 1)
- pgph-1 (Phosphoglycolate phosphatase)
- pgph-2 (Phosphoglycolate phosphatase)
- pgph-3 (Phosphoglycolate phosphatase)
- pptr-1 (Serine/threonine-protein phosphatase 2A regulatory subunit pptr-1)
- pptr-2 (Serine/threonine protein phosphatase 2A regulatory subunit)
- pqn-13 (Prion-like-(Q/N-rich)-domain-bearing protein)
- pqn-2 (Prion-like-(Q/N-rich)-domain-bearing protein)
- pqn-54 (Prion-like-(Q/N-rich)-domain-bearing protein)
- pqn-71 (Prion-like-(Q/N-rich)-domain-bearing protein)
- pqn-74 (Chitin-binding type-2 domain-containing protein)
- pqn-76 (Prion-like-(Q/N-rich)-domain-bearing protein)
- pqn-79 (Prion-like-(Q/N-rich)-domain-bearing protein)
- pqn-91 (Prion-like-(Q/N-rich)-domain-bearing protein)
- ptp-2 (Tyrosine-protein phosphatase non-receptor type ptp-2)
- rop-1 (RNA-binding protein RO60)
- rpl-24 (Large ribosomal subunit protein eL24)
- rps-3 (Small ribosomal subunit protein uS3)
- rsa-1 (Serine/threonine-protein phosphatase 2A regulatory subunit rsa-1)
- scrm-1 (Phospholipid scramblase)
- scrm-6 (Phospholipid scramblase)
- sgt-1 (SGTA homodimerization domain-containing protein)
- skr-10 (Skp1-related protein)
- skr-7 (Skp1-related protein)
- skr-8 (Skp1-related protein)
- skr-9 (Skp1-related protein)
- sld-5 (DNA replication complex GINS protein SLD5;DNA replication complex GINS protein SLD5 C-terminal domain-containing protein)
- snfc-5 (SWI/SNF Subunit INI1 DNA binding domain-containing protein)
- sod-2 (Superoxide dismutase)
- sod-3 (Superoxide dismutase)
- srh-100 (Serpentine Receptor, class H)
- srh-99 (Serpentine Receptor, class H)
- sur-6 (Serine/threonine-protein phosphatase 2A regulatory subunit sur-6)
- swsn-1 (SANT domain-containing protein;SWI/SNF complex subunit SMARCC2;SWIRM-assoc_1 domain-containing protein)
- T22D1.5 (EF-hand domain-containing protein)
- ufm-1 (Ubiquitin-fold modifier 1)
- unc-52 (Basement membrane proteoglycan;Basement membrane-specific heparan sulfate proteoglycan core protein;Ig-like domain-containing protein)
- unc-84 (Nuclear migration and anchoring protein unc-84)
- W03G1.5 (PB1 domain-containing protein)
- Y38C1AA.6 (RING-type domain-containing protein)
- Y39B6A.1 (Histidine-rich glycoprotein-like)
- Y5H2A.4 (Activated in Blocked Unfolded protein response)
- Y69H2.3 (Follistatin-like domain-containing protein;TIL domain-containing protein)
- ZK896.5 (CUB-like domain-containing protein)
